REPIN1 (replication initiator 1)
Homo sapiens, ChEA3 tissue library, fibroblast

Content: genes co-expressed with the factor in samples of this tissue

Co-expressed genes (300):
TMEM259, FBXL19, SCAF1, STRN4, GRK2, FKBP8, ZC3H7B, RABL6, SCRIB, EEF2, PTPA, ATXN7L3, SMG5, SCAP, DGCR2, SLC4A2, NACC1, USF2, BAG6, PRRC2A, PPP1R9B, AKT1, TAOK2, PKN1, INTS1,
LLGL1, CSNK1G2, ZBTB7B, TTYH3, REXO1, MINK1, SBF1, DLG4, CEP170B, SUPT5H, ZNF865, PBX2, TRAF7, UPF1, LDB1, CAPN15, LZTS2, ZNF512B, MEGF8, BCAR1, GPSM1, EVI5L, AGRN, BTBD2, USP20,
MTA1, ANAPC2, DAB2IP, GAK, MLLT1, TBKBP1, AP2A1, DGKZ, PPP1R12C, MAPK8IP3, KIFC2, TLE5, LEMD2, PPP6R1, WDR6, MAZ, SNRNP70, CIC, SPINDOC, NELFB, SH3GLB2, MGRN1, U2AF2, MOGS, NEURL4,
PGAP6, NUMA1, ITM2C, SYMPK, ZSWIM8, LONP1, GTF3C1, CCAR2, GSK3A, SREBF2, KDM5C, GIPC1, EXOC7, GRINA, MAP7D1, USP19, SENP3, TAB1, PPP6R2, PCNX3, PLXNA1, PI4KA, STK11, EDC4, INPPL1,
ZNF777, MIB2, GDI1, APH1A, TMEM94, PIK3R2, RAB11FIP3, FSCN1, PLXNB2, PRR12, PNPLA6, RNF40, HIRA, PLEKHM2, FBRS, GNB2, GLYR1, LRFN4, ZNF598, ZBTB12, MLLT6, CLPTM1, TMEM132A, IRF2BP1, DAPK3,
RAI1, TMEM250, CPSF1, BAHD1, NECTIN2, TNK2, WDTC1, DNM2, SBNO2, NLGN2, AGAP3, CLUH, ZNF787, DVL1, ZNF282, PLCG1, FLNA, TSC22D4, CALM3, CMTR1, ACIN1, CDC42BPB, ARFGAP1, MFN2, ABL1,
ABHD17A, NSMF, MED24, CLCN7, CARM1, ZNF316, DBN1, GCN1, ERF, CACTIN, TSPAN17, PWWP2B, MAN2B1, SLC39A7, CDC34, TMEM63B, UBA1, UBALD1, PSMD3, GNB1, CHPF2, MAPKAPK2, AP2A2, ZFTRAF1, PEX5,
AP3D1, SH2B1, ZNF646, ARHGAP39, MAPK8IP1, DNAJB2, FZR1, RUSF1, SEC16A, PIP5K1C, ZNF205, RBM15B, GANAB, PRKCSH, RPTOR, ADD1, ARAP1, FOXK2, CNOT12, EMILIN1, PTBP1, RAPGEF1, MYO18A, MID1IP1, GBF1,
GNA11, DVL3, ATXN2L, ARHGEF25, PRRC2B, HCFC1, KMT2B, TRRAP, CHD4, ATG2A, SLC38A10, APP, TBC1D10B, ARHGEF11, SCYL1, PTPRU, ZMIZ2, SELENON, EIF4H, TEKTIP1, FURIN, PKD1, ULK1, GPR107, DMPK,
ISY1-RAB43, ZDHHC8, SYDE1, KLC2, HNRNPUL1, MPRIP, PIP4K2B, ADCY6, LRP5, WIZ, TBC1D16, SND1, TCF3, CHTF8, ACAP3, CLIP2, CENPB, SDF4, CSNK1D, AKAP8L, PRPF19, ATN1, MAML1, MADD, ANXA6,
BCR, GTPBP1, BRSK1, TMEM240, ZBTB22, MARK2, TFE3, ARHGAP23, FKBP10, ESRRA, CLSTN1, EXTL3, ABR, RHOT2, TMEM184B, KLF16, TMEM129, HDAC5, FAM53B, RAVER1, ATP2A2, RGP1, KCTD17, LASP1, CDK16,
FLII, PES1, USP5, CDH24, DAG1, FAM168B, SSBP4, ZNF710, VAV2, IP6K1, HTT, IRAK1, BAX, RING1, CLSTN3, MAST2, UBXN6, PHRF1, SGTA, MTA2, RALGDS, SLC2A4RG, FAM20C, HNRNPUL2-BSCL2, TBC1D9B
